Organism: Homo sapiens
Source: miEAA, miRWalk GO mature

microRNAs (26):
- hsa-miR-1-3p
- hsa-miR-101-3p
- hsa-miR-124-3p
- hsa-miR-133a-3p
- hsa-miR-150-5p
- hsa-miR-16-5p
- hsa-mir-186
- hsa-miR-186-5p
- hsa-miR-191-5p
- hsa-miR-19b-3p
- hsa-miR-20a-5p
- hsa-miR-221-3p
- hsa-miR-222-3p
- hsa-miR-32-5p
- hsa-miR-331-3p
- hsa-miR-335-5p
- hsa-miR-33a-5p
- hsa-miR-378a-3p
- hsa-miR-484
- hsa-miR-505-5p
- hsa-miR-625-5p
- hsa-miR-7-5p
- hsa-miR-9-5p
- hsa-miR-92a-3p
- hsa-miR-93-5p
- hsa-miR-99a-5p

microRNA set: GO0046513 ceramide biosynthetic process
